# 18698033-tableS1-VEGF

Organism: Homo sapiens
Source: Harmonizome dataset GeneSigDB Published Gene Signatures
Set type: PubMedID
Association: gene-PubMedID associations by PubMedID of publication reporting gene signature
Measurement: association by data aggregation

Genes (14):
- ATF5 (activating transcription factor 5)
- CARD8 (caspase recruitment domain family member 8)
- CD1C (CD1c molecule)
- CHKA (choline kinase alpha)
- DNASE1L3 (deoxyribonuclease 1L3)
- KLF13 (KLF transcription factor 13)
- LEMD3 (LEM domain containing 3)
- LMO2 (LIM domain only 2)
- LY86 (lymphocyte antigen 86)
- MEOX1 (mesenchyme homeobox 1)
- MLYCD (malonyl-CoA decarboxylase)
- RPL36AL (ribosomal protein L36a like)
- SEC61A1 (SEC61 translocon subunit alpha 1)
- VEGFA (vascular endothelial growth factor A)

Study: PMID:18698033
Link: http://genesigdb.org/genesigdb/signaturedetail.jsp?signatureId=18698033-tableS1-VEGF
